Compound: RAF-265
Species: Homo sapiens
Database: Probes & Drugs

Targets (66):
- ABL1 (ABL proto-oncogene 1, non-receptor tyrosine kinase): biochemical pActivity 5.86
- ABL2 (ABL proto-oncogene 2, non-receptor tyrosine kinase): biochemical pActivity 5.72
- BLK (BLK proto-oncogene, Src family tyrosine kinase): biochemical pActivity 5.1
- BRAF (B-Raf proto-oncogene, serine/threonine kinase): inhibitor; biochemical pActivity 5.92; cellular pActivity 7.12; drug target
- CDK19 (cyclin dependent kinase 19): biochemical pActivity 5.29
- CIT (citron rho-interacting serine/threonine kinase): biochemical pActivity 7.06
- CSF1R (colony stimulating factor 1 receptor): biochemical pActivity 6.6
- DDR1 (discoidin domain receptor tyrosine kinase 1): biochemical pActivity 7.89
- DDR2 (discoidin domain receptor tyrosine kinase 2): biochemical pActivity 6.02
- EIF2AK2 (eukaryotic translation initiation factor 2 alpha kinase 2): biochemical pActivity 6.02
- EIF2AK4 (eukaryotic translation initiation factor 2 alpha kinase 4): biochemical pActivity 7.26
- EPHA1 (EPH receptor A1): biochemical pActivity 5.11
- EPHA2 (EPH receptor A2): biochemical pActivity 5.54
- EPHA4 (EPH receptor A4): biochemical pActivity 5.05
- EPHA6 (EPH receptor A6): biochemical pActivity 5.82
- EPHA8 (EPH receptor A8): biochemical pActivity 5.96
- EPHB6 (EPH receptor B6): biochemical pActivity 7.37
- FER (FER tyrosine kinase): biochemical pActivity 5.07
- FGFR1 (fibroblast growth factor receptor 1): biochemical pActivity 5.33
- FLT1 (fms related receptor tyrosine kinase 1): biochemical pActivity 6.1
- FLT3 (fms related receptor tyrosine kinase 3): biochemical pActivity 5.85
- FLT4 (fms related receptor tyrosine kinase 4): biochemical pActivity 5.7
- FRK (fyn related Src family tyrosine kinase): biochemical pActivity 6.23
- FYN (FYN proto-oncogene, Src family tyrosine kinase): biochemical pActivity 5.68
- HCK (HCK proto-oncogene, Src family tyrosine kinase): biochemical pActivity 5.92
- HIPK4 (homeodomain interacting protein kinase 4): biochemical pActivity 6.25
- KDR (kinase insert domain receptor): modulator; biochemical pActivity 5.89
- KIT (KIT proto-oncogene, receptor tyrosine kinase): biochemical pActivity 6.62
- LCK (LCK proto-oncogene, Src family tyrosine kinase): biochemical pActivity 6.19
- LYN (LYN proto-oncogene, Src family tyrosine kinase): biochemical pActivity 6.43
- MAP2K5 (mitogen-activated protein kinase kinase 5): biochemical pActivity 5.72
- MAP3K11 (mitogen-activated protein kinase kinase kinase 11): biochemical pActivity 5.02
- MAP3K19 (mitogen-activated protein kinase kinase kinase 19): biochemical pActivity 7.27
- MAP3K20 (mitogen-activated protein kinase kinase kinase 20): biochemical pActivity 7.2
- MAP3K7 (mitogen-activated protein kinase kinase kinase 7): biochemical pActivity 6.31
- MAP4K2 (mitogen-activated protein kinase kinase kinase kinase 2): biochemical pActivity 5.3
- MAP4K3 (mitogen-activated protein kinase kinase kinase kinase 3): biochemical pActivity 5.12
- MAP4K4 (mitogen-activated protein kinase kinase kinase kinase 4): biochemical pActivity 5.89
- MAP4K5 (mitogen-activated protein kinase kinase kinase kinase 5): biochemical pActivity 6.08
- MET (MET proto-oncogene, receptor tyrosine kinase): biochemical pActivity 5.53
- NEK5 (NIMA related kinase 5): biochemical pActivity 5.5
- PAK3 (p21 (RAC1) activated kinase 3): biochemical pActivity 6.11
- PDGFRA (platelet derived growth factor receptor alpha): biochemical pActivity 5.96
- PDGFRB (platelet derived growth factor receptor beta): biochemical pActivity 6.62
- PRKAA1 (protein kinase AMP-activated catalytic subunit alpha 1): biochemical pActivity 5.35
- PTK6 (protein tyrosine kinase 6): biochemical pActivity 5.44
- RAF1 (Raf-1 proto-oncogene, serine/threonine kinase): biochemical pActivity 6.41
- RET (ret proto-oncogene): biochemical pActivity 6.94
- RIPK1 (receptor interacting serine/threonine kinase 1): biochemical pActivity 5.27
- RIPK2 (receptor interacting serine/threonine kinase 2): biochemical pActivity 6.02
- SLK (STE20 like kinase): biochemical pActivity 6.29
- SRC (SRC proto-oncogene, non-receptor tyrosine kinase): biochemical pActivity 5.96
- STK10 (serine/threonine kinase 10): biochemical pActivity 7.22
- STK25 (serine/threonine kinase 25): biochemical pActivity 5.17
- STK36 (serine/threonine kinase 36): biochemical pActivity 5.08
- SYK (spleen associated tyrosine kinase): biochemical pActivity 5.36
- TAOK1 (TAO kinase 1): biochemical pActivity 5.41
- TAOK2 (TAO kinase 2): biochemical pActivity 6.24
- TAOK3 (TAO kinase 3): biochemical pActivity 6.14
- TEK (TEK receptor tyrosine kinase): biochemical pActivity 5.89
- TIE1 (tyrosine kinase with immunoglobulin like and EGF like domains 1): biochemical pActivity 6.82
- TNIK (TRAF2 and NCK interacting kinase): biochemical pActivity 5.82
- TNK1 (tyrosine kinase non receptor 1): biochemical pActivity 5.19
- TNNI3K (TNNI3 interacting kinase): biochemical pActivity 5.23
- TYK2 (tyrosine kinase 2): biochemical pActivity 6.39
- YES1 (YES proto-oncogene 1, Src family tyrosine kinase): biochemical pActivity 6.03
